GO term: axoneme
Species: Sus scrofa
Database: Gene Ontology annotations
Description: The bundle of microtubules and associated proteins that forms the core of cilia (also called flagella) in eukaryotic cells and is responsible for their movements.
Identifier: GO:0005930
Synonyms: ciliary axoneme; cilium axoneme; flagellar axoneme; flagellum axoneme
Parent terms: is a cellular anatomical structure; part of cytoskeleton; part of ciliary plasm
Child terms with annotated genes: radial spoke (8); axonemal dynein complex (15); axonemal microtubule (44); axonemal doublet microtubule (34); distal portion of axoneme (1); outer dynein arm docking complex (1); axonemal central apparatus (4)
Aspect: cellular component
Evidence codes: IBA biological aspect of ancestor; IDA direct assay; IEA electronic annotation; ISS sequence or structural similarity

Genes annotated directly (15):
- DNAH11 (dynein axonemal heavy chain 11): is active in, IBA | located in, IDA (part of 9+2 motile cilium; part of epithelium of trachea) PMID:33139725; IEA
- PTTG1 (PTTG1 regulator of sister chromatid separation, securin): is active in, IEA
- DYNLT4 (dynein light chain Tctex-type 4): located in, IEA; ISS
- CFAP52 (cilia and flagella associated protein 52): located in, IDA (part of 9+2 motile cilium; part of epithelium of trachea) PMID:33139725; IEA
- CFAP45 (cilia and flagella associated protein 45): located in, IDA (part of 9+2 motile cilium; part of epithelium of trachea) PMID:33139725; IEA
- DYNLT2B (dynein light chain Tctex-type 2B): colocalizes with, IEA
- ATG5 (autophagy related 5): located in, IEA; ISS
- CFAP161 (cilia and flagella associated protein 161): is active in, IEA
- GLI2 (GLI family zinc finger 2): part of, IEA
- CFAP119 (cilia and flagella associated protein 119): is active in, IEA
- IFT57 (intraflagellar transport 57): part of, IEA
- PRKAR1A (protein kinase cAMP-dependent type I regulatory subunit alpha): colocalizes with, IEA
- AK8 (adenylate kinase 8): located in, IDA (part of 9+2 motile cilium; part of epithelium of trachea) PMID:33139725; IEA
- PRKAR2A (protein kinase cAMP-dependent type II regulatory subunit alpha): colocalizes with, IEA
- GLI3 (GLI family zinc finger 3): part of, IEA

Genes annotated directly: located in, IEA (78):
- A0A4X1SIE8
- AMBRA1 (autophagy and beclin 1 regulator 1)
- ATG14 (autophagy related 14)
- BBOF1 (basal body orientation factor 1)
- BBS5 (Bardet-Biedl syndrome 5)
- BRWD1 (bromodomain and WD repeat domain containing 1)
- C6H1orf87 (chromosome 6 C1orf87 homolog)
- CCDC146 (coiled-coil domain containing 146)
- CCDC181 (coiled-coil domain containing 181)
- CCDC39 (coiled-coil domain 39 molecular ruler complex subunit)
- CCDC40 (coiled-coil domain 40 molecular ruler complex subunit)
- CCDC66 (coiled-coil domain containing 66)
- CFAP107 (cilia and flagella associated protein 107)
- CFAP210 (cilia and flagella associated protein 210)
- CFAP221 (cilia and flagella associated protein 221)
- CFAP300 (cilia and flagella associated protein 300)
- CFAP53 (cilia and flagella associated protein 53)
- CFAP61 (cilia and flagella associated protein 61)
- CFAP77 (cilia and flagella associated protein 77)
- CFAP90 (cilia and flagella associated protein 90)
- CFAP91 (cilia and flagella associated protein 91)
- CYB5D1 (cytochrome b5 domain containing 1)
- DNAH1 (dynein axonemal heavy chain 1)
- DNAH10 (dynein axonemal heavy chain 10)
- DNAH12 (dynein axonemal heavy chain 12)
- DNAH14 (dynein axonemal heavy chain 14)
- DNAH2 (dynein axonemal heavy chain 2)
- DNAH3 (dynein axonemal heavy chain 3)
- DNAH5 (dynein axonemal heavy chain 5)
- DNAH6 (dynein axonemal heavy chain 6)
- DNAH7 (dynein axonemal heavy chain 7)
- DNAH8 (dynein axonemal heavy chain 8)
- DNAI1 (dynein axonemal intermediate chain 1)
- DNAI2 (dynein axonemal intermediate chain 2)
- DNAI4 (dynein axonemal intermediate chain 4)
- DNAJB13 (DnaJ heat shock protein family (Hsp40) member B13)
- DNAL1 (dynein axonemal light chain 1)
- DNAL4 (dynein axonemal light chain 4)
- DRC3 (dynein regulatory complex subunit 3)
- DRC4 (dynein regulatory complex subunit 4)
- DRC7 (dynein regulatory complex subunit 7)
- DYNC2H1 (dynein cytoplasmic 2 heavy chain 1)
- DYNC2I2 (dynein 2 intermediate chain 2)
- ENKD1 (enkurin domain containing 1)
- ENKUR (enkurin, TRPC channel interacting protein)
- F1SMB6
- IFT80 (intraflagellar transport 80)
- KIF19 (kinesin family member 19)
- LOC100516852
- MARK4 (microtubule affinity regulating kinase 4)
- MNS1 (meiosis specific nuclear structural 1)
- NEK8 (NIMA related kinase 8)
- NPHP1 (nephrocystin 1)
- ODAD3 (outer dynein arm docking complex subunit 3)
- ODAD4 (outer dynein arm docking complex subunit 4)
- PIERCE1 (piercer of microtubule wall 1)
- PIERCE2 (piercer of microtubule wall 2)
- PIK3R4 (phosphoinositide-3-kinase regulatory subunit 4)
- RPGRIP1L (RPGRIP1 like)
- SEPTIN7 (septin 7)
- SEPTIN9 (septin 9)
- SPACA9 (sperm acrosome associated 9)
- SPAG16 (sperm associated antigen 16)
- SPAG6 (sperm associated antigen 6)
- SPEF2 (sperm flagellar and cilia associated 2)
- SSNA1 (SS nuclear autoantigen 1)
- TCHP (trichoplein keratin filament binding)
- TEKT1 (tektin 1)
- TEKT2 (tektin 2)
- TEKT3 (tektin 3)
- TEKT4 (tektin 4)
- TEKT5 (tektin 5)
- TOGARAM1 (TOG array regulator of axonemal microtubules 1)
- TTC21B (tetratricopeptide repeat domain 21B)
- TUBB4A (tubulin beta 4A class IVa)
- TULP3 (TUB like protein 3)
- WDPCP (WD repeat containing planar cell polarity effector)
- WDR11 (WD repeat domain 11)

Genes annotated directly: is active in, IBA (21):
BBS1, BBS7, CFAP263, CFAP36, CFAP44, DCLK2, DNAI7, DRC1, DRC2, DYDC1, DYDC2, I3LQX1, IFT140, IFT172, KIFAP3, LCA5, LCA5L, LRRC51, ODAD1, SPATA4, SPATA7

Genes annotated directly: is active in, IBA | located in, IEA (20):
- ARL6 (ADP ribosylation factor like GTPase 6)
- CCSAP (centriole, cilia and spindle associated protein)
- CFAP206 (cilia and flagella associated protein 206)
- CFAP43 (cilia and flagella associated protein 43)
- DCDC2 (doublecortin domain containing 2)
- DNAAF1 (dynein axonemal assembly factor 1)
- DNAH17 (dynein axonemal heavy chain 17)
- DNAH9 (dynein axonemal heavy chain 9)
- DNALI1 (dynein axonemal light intermediate chain 1)
- DYNC2LI1 (dynein cytoplasmic 2 light intermediate chain 1)
- IFT54 (intraflagellar transport 54)
- INPP5E (inositol polyphosphate-5-phosphatase E)
- NME8 (NME/NM23 family member 8)
- RP1
- RSPH4A (radial spoke head component 4A)
- RSPH6A (radial spoke head 6 homolog A)
- RSPH9 (radial spoke head component 9)
- TTLL3 (tubulin tyrosine ligase like 3)
- TTLL8 (tubulin tyrosine ligase like 8)
- WDR35 (WD repeat domain 35)

Further genes annotated to more specific terms (34):
- CCDC13 (coiled-coil domain containing 13)
- CEP162 (centrosomal protein 162)
- CFAP126 (cilia and flagella associated protein 126)
- CFAP141 (cilia and flagella associated protein 141)
- CFAP20 (cilia and flagella associated protein 20)
- CFAP276 (cilia and flagella associated protein 276)
- CFAP65 (cilia and flagella associated protein 65)
- CFAP95 (cilia and flagella associated protein 95)
- CIMIP2A (ciliary microtubule inner protein 2A)
- CIMIP2B (ciliary microtubule inner protein 2B)
- CIMIP2C (ciliary microtubule inner protein 2C)
- DNAAF19 (dynein axonemal assembly factor 19)
- DNAI3 (dynein axonemal intermediate chain 3)
- EFHB (EF-hand domain family member B)
- EFHC1 (EF-hand domain containing 1)
- EFHC2 (EF-hand domain containing 2)
- IQUB (IQ motif and ubiquitin domain containing)
- KIF9 (kinesin family member 9)
- NME5 (NME/NM23 family member 5)
- NME7 (NME/NM23 family member 7)
- PACRG (parkin coregulated)
- RIBC1 (RIB43A domain with coiled-coils 1)
- RIBC2 (RIB43A domain with coiled-coils 2)
- SAXO1 (stabilizer of axonemal microtubules 1)
- SPAG17 (sperm associated antigen 17)
- SPAG8 (sperm associated antigen 8)
- SPMIP10 (sperm microtubule inner protein 10)
- SPMIP11 (sperm microtubule inner protein 11)
- SPMIP6 (sperm microtubule inner protein 6)
- SPMIP8 (sperm microtubule inner protein 8)
- SPMIP9 (sperm microtubule inner protein 9)
- TEKTIP1 (tektin bundle interacting protein 1)
- TEKTL1 (tektin like 1)
- TSSK6 (testis specific serine kinase 6)
